# positive regulation of neuroblast proliferation

Organism: Bos taurus
Source: Gene Ontology annotations
Aspect: biological process
Evidence codes: IBA biological aspect of ancestor; IEA electronic annotation; ISS sequence or structural similarity

Any process that activates or increases the rate of neuroblast proliferation.

Genes annotated directly (5):
- CTNNB1 (catenin beta 1): involved in, ISS
- DCT (dopachrome tautomerase): involved in, IBA
- KDM1A (lysine demethylase 1A): involved in, IEA
- SMARCD3 (SWI/SNF related, matrix associated, actin dependent regulator of chromatin, subfamily d, member 3): involved in, IEA
- ZNF335 (zinc finger protein 335): involved in, IEA

Identifier: GO:0002052
Synonyms: up regulation of neuroblast proliferation; up-regulation of neuroblast proliferation; upregulation of neuroblast proliferation
Parent terms: is a positive regulation of neurogenesis; is a regulation of neuroblast proliferation; is a positive regulation of neural precursor cell proliferation
Regulates: positively regulates neuroblast proliferation
